# MYC

Organism: Homo sapiens
Source: Harmonizome dataset JASPAR Predicted Human Transcription Factor Targets 2025
Set type: transcription factor
Association: target gene-transcription factor associations predicted using known transcription factor binding site motifs
Measurement: association by computational motif search

v-myc avian myelocytomatosis viral oncogene homolog. The protein encoded by this gene is a multifunctional, nuclear phosphoprotein that plays a role in cell cycle progression, apoptosis and cellular transformation. It functions as a transcription factor that regulates transcription of specific target genes. Mutations, overexpression, rearrangement and translocation of this gene have been associated with a variety of hematopoietic tumors, leukemias and lymphomas, including Burkitt lymphoma. There is evidence to show that alternative translation initiations from an upstream, in-frame non-AUG (CUG) and a downstream AUG start site result in the production of two isoforms with distinct N-termini. The synthesis of non-AUG initiated protein is suppressed in Burkitt's lymphomas, suggesting its importance in the normal function of this gene. [provided by RefSeq, Jul 2008] (NCBI Entrez Gene Database, 4609)

Genes (2500):
ASMTL, GRK1, TSPY10, POTEB3, GTPBP6, H4C15, TEX28, GET4, NFATC1, UBE2Q1, IGFALS, FZD9, TKTL1, FAM178B, PLD6, CIART, DDX18, MACROD1, FKBP6, STMN1, CYP3A7-CYP3A51P, GNPDA1, H2AC11, POTEI, NOTCH2NLB,
POU3F1, FGF22, TFDP1, POTEH, ZZZ3, LRIG3, YDJC, FAM174C, PCDHGA5, MOCOS, FAM184B, CUTA, TRIM50, CGREF1, RIPK4, MMP28, NHLRC1, WFIKKN1, JPH1, PRKCSH, SPNS1, MYO1E, GPS1, RHOD, SLIT3,
PIWIL1, TSR3, GNPTG, NPIPA2, PYCR3, NCOA3, KRTAP9-9, PTBP1, CNIH2, IL2RB, IL17C, RNF14, PTPDC1, TNFRSF6B, EPHA8, ZNF787, ENOX1, RGS9BP, NEURL2, SPIB, SCGB1C2, ANO9, FAM163A, CAPN10, IL1RN,
ENO1, HRAS, PNMA6E, RAB3A, SACK1F, ALDH3B1, INO80, POTEM, KLHL30, SFXN4, ARC, ASTL, SLC7A5, TGFBRAP1, FAM47E-STBD1, TRIP13, TRAPPC5, ENOPH1, APRT, CT45A8, ILF3, TBC1D3G, CSF2RA, SYCP2, ZNF565,
AMDHD2, DDN, SPG21, LAMP1, CCDC106, COPS9, BRD9, GSDMD, DYM, SNTG2, SLC7A1, PTX4, KRTAP9-4, NPIPA8, HAGHL, ARRB1, COL23A1, STARD13, GNB1L, C1QTNF8, CCT6B, SNX25, GALNS, POTEG, CYP11B1,
BCL2L10, MCM7, NES, PROSER1, MFSD12, ZNF438, MUC5B, TUG1, MORC2, DNAJA1, APTX, CIB4, STK25, CCDC166, IGF2R, BOLA2B, CLDN9, NIT1, PFDN2, SLC6A4, TENT5B, TMEM132A, CHRDL1, JTB, ARSI,
CYB5A, LHB, UQCR11, MPC1L, RNF212, SRMS, TIGD2, FAM13A, GOLIM4, MIPEP, PCDHGA8, ECHDC3, ENTHD1, MZB1, TNFRSF4, ZNF775, KLRG2, TERT, SYT3, NR0B1, ZSCAN2, HOXA4, COMTD1, IRF5, ABCC4,
ZP4, GEMIN5, GADD45B, GNA12, DUSP28, SLC27A3, OSGEP, GATD1, PRDM15, FASN, CD55, CLEC18A, BRSK2, CMC4, JAKMIP3, PHF10, TOP1MT, GIGYF1, HNRNPDL, THBS3, DUT-AS1, MAP7D2, NOP14, GRK4, SCAND1,
CLCN6, SPEGNB, GSC, IMMP2L, RPL22, ELOA2, CCM2, SLC4A1, RPUSD4, SIRAL1, SSBP4, SUN1, CCDC40, NPPC, ASPSCR1, TRAF3, ASPDH, JOSD2, EBF3, KRTAP9-7, SCO2, RGS6, HRNR, GOLGA8B, E2F6,
MYEOV, RTL10, FAM174A, CNKSR3, UBA1, GAL3ST3, ALPL, USP48, NWD2, ADPRM, BAIAP2L2, SFTPA1, ESRRA, TNFRSF18, TET3, KLK14, PER1, DESI2, COG5, DUS4L-BCAP29, USP9Y, MGAT4B, ZNF692, WDR27, CNNM1,
MRPL40, TMEM116, H3C7, PRDX2, PDIA2, TCTA, RNF187, GPR45, RNF166, CTU2, CLEC18C, GNB1, PPP4R1, DENND3, SLC5A8, KRTAP9-8, TMEM171, NHLRC3, NFE2L3, HSPBAP1, RNF227, SIRT1, HELT, POTEC, SLC48A1,
HNRNPC, RPS29, LRR1, ITM2C, STAB1, DNAJB1, ANKRD27, HUS1B, CFDP1, C1QC, KTI12, NPTX1, SMG1, INS-IGF2, INS, DRAXIN, CSTB, TTC39B, FDX2, ALOX15, CENPP, RALGDS, C1QL1, FXYD2, MAPK3,
HECA, ABCA2, C1R, SLC35B2, ARHGDIA, TAFA5, TCF3, GLT1D1, USP32, PROM1, GSR, LONP1, FAM76A, RIMS3, BTBD16, EPB41L4B, FSTL4, SLC2A4, PITPNA, LCN8, DGCR6L, RGS14, LRRC8B, MRGPRE, RASGEF1C,
UNC93B1, KCTD11, RENBP, UBAP2, SPMIP5, WNT7B, BEX2, SSU72, RPL8, KLHL18, DDB1, DIRAS1, GPR68, FTHL17, FAM90A26, PSMB8, SNAI3, DEXI, OR10AD1, SLC24A4, ATP7A, PGK1, SUMO2, LITAF, ZFP90,
TEKT2, CHTF18, KBTBD6, DDX56, SLC6A3, RASGRF1, PPM1F, PPP6R2, DALRD3, C1QTNF1, RIMBP3B, FAM89B, DVL2, NMU, PRR35, UPK1A, TBC1D24, LIMD1, CABP2, STK17B, MUSK, MMP21, SLC25A6, TRPV3, ACTL7B,
SEPTIN11, CDC37, ALKBH2, SLC20A1, AQP12A, NPAS2, PRKAR1B, FAM53A, TMED4, SNAI1, PNMA3, LMBR1, RNF145, STARD10, ATXN3, RRP7A, POLR1G, SSH3, WDSUB1, DDX54, LUC7L3, CAMKK1, APP, PYCR2, ERN2,
PTDSS1, MTERF3, BICC1, RRAGB, RPIA, CYP2W1, CCNE2, LHX9, SAP25, AFF2, DNAJB9, THAP5, PNPLA8, MTHFSD, NLRP3, UCKL1, NAT10, CLCN7, FOXRED2, AQP6, FAM217B, SPTBN4, GGT6, PPP1R3B, GUCA2A,
NADK2, GADD45G, MSL2, GDNF, SBF1, GRM5, EIF3H, TRIM74, NCR3LG1, GPN3, CPSF3, ELMOD3, RETSAT, CHLSN, PNMA5, KIF17, PNMA6A, SMYD3, WBP2, CDK5RAP3, PRTN3, MTX1, CCDC8, CPT1A, ALPP,
TAMM41, MYBBP1A, FBXL13, ALDH18A1, BIRC7, NKIRAS1, ZFP92, PGRMC2, ARMH4, PPEF1, DIPK1C, SACK1G, ORM2, KCNH4, PRKCA, CACNA1B, NAPSA, OR9A4, PAQR7, KRTAP9-2, PGAM2, TMTC4, TSPY8, TSPY4, TSPY9,
MTHFR, AK8, FXYD7, GPM6B, PPP2R3B, CTHRC1, ELF5, CCER1, TMEM52, FKBP5, RPRM, MAP2K2, MRPL30, ACY3, SCD, TKT, FMNL3, TRAP1, MARK4, CD2BP2, PCYT1A, RAN, ANAPC4, ELL, WNT2B,
S100A14, FAM81A, LRRC32, CT45A7, SPCS1, SPMAP2, ZNF518B, VN1R2, DERL1, GIMAP5, CLN6, CHID1, LHFPL7, TMEM229A, UXT, NLE1, SUV39H2, CD248, SLC25A22, RAPSN, NHS, MMAB, KLHL42, CYB561, AK1,
HPS5, SLC25A31, GTF3A, IFRD2, POLGARF, CPLX3, PALB2, SH3BP2, DAZAP1, ACOD1, NRAS, PRELID1, RAB24, LCE1A, CABP7, VWCE, PGAM4, PPP1R1B, YIPF2, TIMM29, MAMDC4, SELENOP, MCUR1, CEL, GSPT1,
FYB2, GTF2A1, TCL1B, KRTAP9-1, RBM26, ADCY8, FAM90A1, IGF2BP3, NUS1, LSM4, SVIL, IGFBP2, SIM2, EPHA6, HOMER1, GAB3, CARD11, ZNF367, RMDN3, BNIP3L, GTPBP4, IGF2BP1, COL25A1, OBP2A, TMEM108,
SQSTM1, POLG2, EIF3B, SNX8, CLDN4, SLC7A4, CDKN1C, ARL5C, H3C13, PLXNB3, ZMAT3, SERPINA2, ZNF511-PRAP1, COLEC12, FAM120B, COMMD3-BMI1, SLC18A2, PIK3AP1, CRYL1, DAZ2, DAZ4, SS18L1, SIGIRR, EPS8L2, TADA2A,
CST5, VPS35, ORC6, OR13J1, TARBP1, DUSP13B, MAP1LC3A, THSD8, NAP1L1, ATXN2L, BAX, KIAA2013, TMEM120A, SYCE2, POTEB, QRICH2, CD81, TAC3, BMP7, SMIM17, BARHL1, ATP6V0E2, XPO5, GCC2, KRTAP9-6,
BTBD17, RFX2, CENPS-CORT, COL1A2, ZIC5, TMEM186, SDK2, QRFP, PTPMT1, TFEB, MBLAC2, CTAG1A, FAM47A, PGGHG, PTH1R, ACBD4, CHIT1, BNIP3, GDAP1, TCF15, DUS3L, SLC52A3, PARVG, RPL35, CERS1,
TYSND1, PUS7, EDNRA, SLC38A4, STK39, MAB21L1, BCORL1, FBXO32, ERVFRD-1, PPID, NOL8, STC2, PXDN, PNMA8B, RAPGEF3, MINDY4, ZBTB21, PXDNL, LIMD2, ACHE, PLAT, CHAD, CFC1B, TBC1D26, QTGAL,
COX6A2, DLX2, RCHY1, RPH3AL, PWP1, TGFB3, RPS6KA5, SBNO1, SIK3, FAAP100, LRRC37A3, GMNN, MAP4K1, SUPT3H, TTC14, NPIPA6, APOL5, LATS2, S100A2, CREG1, OGDHL, GPN2, ETF1, JRK, LRRC71,
PLEK2, QRICH1, CEP104, XKR9, HDAC7, KRT17, TNFRSF10B, PRPF6, TMEM204, COBL, TNFRSF13B, ICAM5, ZNF839, RPLP2, RAB11FIP1, ATG16L2, TBC1D3I, RGS11, SULT1A1, DOK3, NRARP, PSMA7, PMPCB, ZBED1, DHRSX,
PLLP, KATNAL2, DUSP12, BCOR, WNT10B, ALS2CL, LONRF1, MFSD6L, FBXO5, WFS1, C8G, FBXW5, TPST1, UAP1, PGM2, DNMT1, S1PR2, NME3, CEP170B, SLC43A2, ATP10A, TTLL11, MTNR1A, GLIPR2, LPAR2,
FUOM, GRM2, TMEM97, FBXW9, FGF4, STX6, ESRP1, OSGIN1, CD164, STKLD1, TMEM114, BCAP31, METTL21A, ITGB1BP1, SLC6A12, SORCS3, ZNF280D, KMT5B, S100A9, NRP1, ZFPM1, PLEKHM2, FA2H, PDLIM1, KHDRBS1,
PPY, ARHGEF16, MYOCD, INSM1, DHRS7B, LKAAEAR1, TIMM21, TAF9, AK6, MLXIPL, ANKRD30A, TRPT1, FYCO1, CLMN, DNMT3L, LEFTY2, SLC9A3, UBTD1, RMI1, PHPT1, CLPB, EFCAB10, PDE12, SLC25A1, ERGIC2,
SYNGR3, TMIE, PDZD7, PHETA1, ELAC2, PNLDC1, CD27, KLKB1, NUP62, C1QTNF6, STON2, KMT2E, MOAP1, LYSET, EPHB3, UNC5A, KCNMB1, DHX34, REXO2, BSG, IQSEC1, CEBPD, VARS2, BRAT1, RFNG,
ZSCAN10, LRRC72, ZKSCAN1, PLIN4, ADAMTS20, HSD11B1L, MICOS13, KRTAP9-3, ELFN1, AIFM3, GPHRA, TTLL13, DENND2D, GUCA1ANB-GUCA1A, FHIT, ALG1L2, PDE4C, CPNE1, FGF6, RGS16, PHC2, POLR1A, MSANTD1, RPL34, KRTAP12-1,
PLTP, TBC1D28, TMEM43, CSF1, SHARPIN, WDR97, SRPK1, TAS1R3, OR2V1, SPATA20, PDCD11, ATP5MK, FAM90A23, FAM90A12, FAM90A22, AGAP1, SMIM38, UBE2Q2, ISOC2, ITSN2, DGLUCY, NUDT19, LGALS3BP, HTR5A, RRP36,
UQCC6, CATSPERD, ADGRB2, STK24, SDF4, AEBP1, LIN28A, RNF126, ANKRD63, SH2D4A, ZFTA, PYGM, TOLLIP, NAT8, XKR8, GNG13, TSTD1, PLCH1, FAM209B, TMEM131L, FAM163B, GOLGA8A, GPX2, SDR42E1, SORL1,
SULT2B1, ATXN2, MMP1, CDH8, SLC38A7, PRKCZ, ARHGEF19, BCDIN3D, PHC3, LRIG1, ITCH, NBPF14, NBPF10, TEX13A, ANKRD30BL, SCARA3, SFSWAP, PEBP4, KIF16B, RPS6KA4, PYGL, YIPF7, AWAT2, KLF15, OXCT2,
SLC7A8, WEE2, DENND11, CHRD, EFNA2, RFTN1, IQANK1, SLC1A2, ANXA7, ATP5MC3, SEC14L3, DENND4B, CASQ2, SCARB1, DMAP1, CCDC187, ST20-MTHFS, PIP4P1, BAIAP3, CPXM1, NFIL3, TMEM41B, NOM1, ZNF529, GCGR,
MAPKAP1, GGACT, HTRA2, SLC30A5, FAM187B, MT4, RAB33B, LIN9, KLK11, DNPEP, KCTD17, BICDL2, CHMP5, BAG1, NXT1, MAGOHB, KCTD5, PPP1R3G, UROD, ANAPC13, EDARADD, CYP11B2, UBALD1, SUSD3, ADCK5,
UGGT2, FOLR2, RARRES1, HPS1, HSBP1L1, SYCE1L, TEX12, HSPE1-MOB4, LY6G5B, CIBAR1, FECH, OR4F17, ABHD14A-ACY1, ZFYVE26, PACS2, KNDC1, MARCHF8, CARS2, HSFX3, VSIR, APOA4, GKN1, SSR4, OXER1, PTCHD1,
PLCXD1, TAF8, CCND3, CLPTM1L, SH2B3, TDG, ARK2C, CELA3B, POTEJ, N4BP2, HIF1A, WDR90, GNS, TBC1D30, CELA1, ABCF2, MAGEB2, CATSPERQ, LRP3, LGR6, NANOS2, SLC25A38, PDZRN3, PPIL6, ADCY2,
NKX2-3, SND1, CFAP251, MYORG, SACK1H, TMEM38A, CRIP3, SPEG, HIRIP3, INO80E, CDHR4, MOGAT1, MDH2, CPSF1, SHISA4, NDUFS6, SPDYE8, SEMA3B, PTPN6, SLC38A3, SLC49A3, NUDT18, POLR2J3, DNAJC18, XAGE1A,
SYVN1, CERS4, IGFL1, LTB4R, CIDEB, BAIAP2L1, TUBB8B, ASDURF, MAFK, TRIM6-TRIM34, ACTL8, EEF1AKMT4-ECE2, WDR4, NDUFV3, TLE6, CAPN12, KCNJ2, SLC35D4, MAN1B1, WFDC1, NT5C, SNX5, ZNRF2, SLC7A2, SLC1A7,
ADNP2, VPS16, MTUS1, CFAP276, TMEM184A, PTGIS, PUDP, GPR155, STK33, ZNF202, CCDC34, MEGF6, SSX2IP, TMEM220, P2RX5, SGTA, PCDH8, MTDH, MNT, CEP83, CKMT2, CEACAM1, WEE1, AUTS2, DNAAF5,
LGALS12, HBD, STK31, CDK20, SLC50A1, ZNF683, SLC38A1, LIME1, VMO1, JPT2, TDRD5, GFRA3, KCNMB3, RGS19, OPRL1, ARHGEF3, SCAMP3, UBE2V2, LY6E, MRI1, PRTG, LIMS2, RGS2, TMEM263, MCF2L,
TIGD5, ATF6, CD320, TLX2, PPA1, UFSP1, SOX11, CYP4F22, KLK15, HSPA5, ANAPC1, ZNF814, ACAP3, USP2, CLUH, UGT8, CFAP57, ADORA2B, DDX51, HOXD1, AGO1, REPIN1, ORM1, ESYT3, CLPS,
ASB6, TOMM5, GYG2, GLRX2, SCRIB, TCF20, PSMA1, PDE3B, BATF3, NKX2-6, NTSR2, RPS19, TTC9B, PLS3, RSPO4, NFAM1, ACTL10, DHRS12, UNC5B, MMP15, FAM120C, ATOH7, NOP2, ELAC1, MIMS1,
RNMT, THAP4, AGAP3, FAM90A17, FAM90A16, FAM90A9, FAM90A15, FAM90A20, FAM90A5, FAM90A13, FAM90A8, FAM90A18, FAM90A14, FAM90A3, SUPV3L1, NCOA6, CD22, TBC1D17, RNASEH1, YBX3, JAKMIP1, PDCD1, FSTL3, METRN, NPRL3,
SLC25A19, BOD1, TBK1, TMEM235, CSF2RB, SMIM1, TASOR2, OLFM1, IL13, STAT5A, RPEL1, MMACHC, CEP295NL, POFUT4, GPM6A, PRICKLE3, CCDC185, LOC102724652, EMC9, RCOR2, DCTPP1, APEH, RAB4A, PROK2, LPIN2,
SMCO4, CPNE7, ARRDC5, LIMK1, TACSTD2, ELMO3, EIF4H, DPEP3, ADRA2A, PRDM4, CATSPERT, ADAT2, PEX3, TPTE2, GPSM1, GNPAT, FSAF1, PRR33, DNAAF2, FGF8, CALHM2, CIMAP2, DOP1B, ERCC6, TRIP4,
PCLAF, KHSRP, METTL1, HUS1, TAF5L, TIMM8A, CTDSPL, HSPG2, B9D2, SLC16A1, DCHS2, MCRIP1, BORA, SLC22A24, KPRP, CFAP100, BLK, BEND3, TAF1A, CITED1, APOA5, IFT38, DBI, ACOX3, TMEM232,
ENO3, MAPRE1, FLT3, TPRG1, RNF186, PPP1R13L, RHEB, CARD9, SLC25A12, METAP1D, PNPLA5, CCDC125, PLEKHG2, SYNJ2, BTC, MAP1LC3C, PLEKHG3, CACNA1G, TAF4B, F8, LAMA5, ATIC, ABCB6, DNAJC2, LRFN4,
OSGEPL1, BMP2K, SLC25A32, ENG, MEGF9, HEXA, BNC2, TSPAN33, SLBP, FATE1, CENPM, HBG1, SMIM45, TCEA3, CCL24, SIGLEC9, KCTD12, CEACAM5, ATP9B, ZNF626, ZNRF3, C2CD4A, SMIM11, CTSF, KIF2A,
UACA, SLC30A2, LRRC55, AP2S1, TBC1D3K, CROCC2, SOX21, MUC4, CCDC59, BCAT2, EML4, RUNX1T1, TMEM158, IPO8, CTCFL, DSCAM, ANGPT4, FBXL18, MOGAT3, MIA3, ZNF341, ADGRL1, TBC1D16, NRBP2, HTR4,
AOX1, HBA1, HBA2, UTP18, JOSD1, VIPR2, TMEM132E, NEU4, OTUD1, RORA, SEMA5A, CHN1, POC1B-GALNT4, TBX1, PSME3, MRLN, TIMM50, BACE1, EIF3E, EMC2, ZNF516, HLA-DPA1, DOCK1, SLC24A1, SF1,
VARS1, CRIPTO3, ACACA, MMP12, APOL2, TRIM37, HS3ST1, GAREM2, PROCA1, PLA2G4B, HAMP, GAGE2E, ROCK1, VAC14, SCML2, CA12, MYDGF, PEX6, MASTL, SLC25A30, HERC3, GPR3, SLC12A8, RHCG, SMIM19,
PASD1, STX1B, AIMP2, FAM86B2, FAM86B1, PRM2, GLP2R, GSG1L2, SPPL2C, SDK1, DNAJC5, LONRF2, PSAPL1, TMEM115, CDC42EP1, TMEM243, COXFA4L2, COL6A2, DHRS13, TBXAS1, ACTR3C, TRIM14, PTCHD3, CCDC169-SOHLH2, CNN2,
ARID3A, TASP1, TLR2, HSP90B1, CCDC88C, LCE3B, LEPROTL1, ASB16, EGR4, DNHD1, EGFL7, ESPN, SMIM10L2B, EPSTI1, BTF3L4, KAT5, SLTM, MARVELD2, ATRAID, E2F1, ADAMTS13, PAGR1, PROB1, HTATIP2, EXOC3,
TSPYL6, SYBU, ALDH2, ZNF57, POTEA, MVK, P3H4, MTA3, NEFM, MAX, DLGAP1, MAPRE2, PGLYRP1, C2CD2L, GPHA2, CLTC, CCL14, THAP7, PPP1R3D, GPHB5, TXN2, GCFC2, DTWD2, SLC47A2, PHOSPHO1,
ARHGAP39, SLC35H1, ANKRD44, POLR2H, LARP6, MAT1A, ENPP7, RMP64, ARHGAP10, STK26, CMC2, STT3B, TNFSF13, RFX5, NOTUM, KCNA7, KLHL34, PTDSS2, MDN1, SDHAF1, COASY, DEF6, ZNF24, CLPSL2, SYT6,
CLEC4C, SIGLEC14, SIGLEC5, LRTM1, PLB1, MAP7, LRRC47, CD180, PCP2, ZMYM1, PRM3, RNF138, FAT2, SLX1A, SLX1B, EIF3K, EYA2, IL1R1, TEC, TMEM185B, MICAL1, FOXN1, MAN2C1, CFAP157, COA7,
ERCC3, HERPUD1, GLYR1, CCDC107, KCNN1, EEA1, HID1, GSTT4, NUP62CL, DNAAF6, SRD5A1, NSUN2, LPAR3, AVPR2, CCNB1, TNFRSF8, ZNF329, DCTN5, QKI, FAM9A, ALG6, DUS4L, ZFAND6, CREBRF, UTP14A,
STRBP, HLX, NGB, PNO1, HSPE1, DAOA, RAB25, OLFML2A, CA13, RBIS, QTRT2, MAPK12, AGXT, USP4, IL15RA, PRRT1B, ACVR2B, BLOC1S3, HSF5, METTL26, USP36, RAC2, SLC25A41, TMEM9B, TBC1D3E,
CCL20, LENEP, ERC2, EN2, ATF6B, PTPRS, CBX6, CNDP2, CNPY2, TP53AIP1, PROZ, TIMM23, TIMM23B, ADIPOR1, RCCD1, RNASE12, SRXN1, KAT8, GNPTAB, KCNJ11, MMEL1, CTSH, SBK2, WBP2NL, TMEM86B,
THEM5, SAYSD1, ACTC1, FUT7, ATP23, KIF9, CAMKV, CCDC78, ONECUT3, GABRD, AK3, TMC6, RBM44, HOXB9, SLC22A6, IGFLR1, ZNF835, NDUFAF1, LACTB2, LDHD, FANCF, MAZ, METTL25, TMEM132B, LMAN1,
PTPN1, PIP4K2B, CTNND1, BTBD18, SOX7, UBE2F, USP28, ZFR2, PPFIA2, UBE2J2, B4GALNT2, KLHL3, THAP6, PYROXD2, CALML3, ABCC5, OR51F1, SECTM1, PHLDA1, HMMR, ABR, DIDO1, STX2, SCARF1, KRTAP4-9,
TBC1D1, PDE4A, FRS3, TOMM6, GJB3, RAB4A-AS1, BTNL9, CYB5R3, PKD2L1, GHRH, CACNA1H, P4HA1, EGFLAM, BRCC3, EPB41L3, CYP24A1, TULP2, NCMAP, SLC2A1, HEXD, SPINK5, ZNF653, RNF43, GSC2, RIBC2,
SMC1B, MAP3K7CL, OVOL1, PTPN5, TMBIM1, CMA1, LDHAL6A, CCDC6, PTPRN, PDGFA, HTR7, METTL9, CYP51A1, PKD1L2, MFSD2B, TLE5, AGRP, SLC19A1, SLURP1, PLA2G15, AGRN, COL16A1, CCND2, NOL9, SPATC1,
VEPH1, RIMKLA, EIF4G1, CPA1, AQP12B, LAIR1, TLR7, NTHL1, RNASEK, WASHC2A, WASHC2C, PLPP2, TKTL2, SMARCD3, CGB8, IGSF11, TEX55, MAPK8IP2, NOTCH1, SAMD10, SKIDA1, ARHGAP40, SLC15A1, HES4, HS3ST5,
CRK, RABGGTA, ZNF764, MROH6, NHSL1, PTGES2, NDUFAF8, SLC45A2, WDR89, EPB41L2, PAXBP1, OXT, NPPB, TMEM169, HHAT, C1QL3, EIF2AK3, ELOVL1, CCDC85B, GBX1, PROSER2, RGCC, BEGAIN, THEM6, ZBTB2,
BGN, ZNF500, CELSR1, TBL3, CCNA1, ACACB, KCNS1, TMEM179B, FES, TBC1D3L, BLCAP, ADD3, MIB2, FNDC10, TDRD1, WDR87, CT45A10, FOXD4, FOXD4L6, RAB40B, SETD4, UBE4B, NT5DC3, COLGALT1, TBC1D3,
TBC1D3B, KATNAL1, COL20A1, NOG, PPIA, ICMT, CORO2B, FGFR2, RIN1, AKR1B1, SGTB, ALKBH4, LRWD1, MARCHF11, SPPL3, FAM78B, RSU1, INTS1, TTLL7, SYAP1, COL5A1, TFPT, POLH, DYRK3, MPHOSPH10,
MCEE, PRKAG2, DLEU7, ACO1, MTOR, HAPLN3, RNF41, CLMP, ISG20L2, PAPSS2, ARL6IP4, KLHL5, PLAC8L1, KXD1, MXRA7, TMEM238L, ADAM29, PDZK1IP1, RBM38, SMIM10, ATP2A2, OC90, ARHGAP27, F3, HTRA4,
BEX3, LRRC10, TASOR, SEL1L3, MRPS6, GRTP1, LZTS1, ISYNA1, HSF4, MXD3, B3GNT3, GCNT4, SEMA6A, HNRNPCL4, WIPI1, NLN, SFTPB, MYH16, ZFC3H1, NATD1, ARL6, ASTN2, SMIM15, TFDP3, VPS18,
PPFIA3, ADAM32, QSOX2, TLR5, APOBEC3G, MTMR7, ADAMTS18, ZDHHC11B, ENPP4, NSD1, TGFBI, ENTPD7, SLC10A7, DZANK1, ZNF385D, ECPAS, KCTD13, NUPR2, SLCO4C1, HEMGN, FMNL2, CACTIN, PIGW, TULP4, MCHR2,
TMPRSS6, TPRG1L, CALY, TECPR1, PEX12, CRYGD, ELOVL7, NUBP2, KIF4A, CMPK2, CRX, ZNF316, ADA, EPHX1, MEX3D, UGT3A2, ANAPC16, TBCEL, GFOD2, LINC02854, CECR2, ANKS6, UBL4A, MRAS, NUDT14,
BRME1, FBF1, IMPDH1, USF3, SLC5A5, TRANK1, REELD1, DOK6, SLC66A3, CELF6, CTAGE8, ARPC5L, OGN, RTF1, ARL4C, LMBRD1, RHOG, GABRB3, SHROOM1, CCDC134, PHF7, NEIL3, SSTR2, PA2G4, SLC23A1,
OR2M4, MYO16, MTFR2, SFRP1, ACD, DUSP11, PLCH2, LY6D, UNC13D, FAM90A7, FAM90A11, FAM90A24, CORO7-PAM16, H6PD, ARRDC4, JMY, DMGDH, DLX1, HOXD8, GNB3, EPRS1, PSG8, GLDN, FHIP2B, ZNHIT2,
TLK2, ANKRD33B, SMC3, SLC3A2, AGA, ACAD9, RNF149, CALML6, FAM221A, LRPPRC, RNF44, TMEM129, SCGB1D1, RABAC1, COL8A2, AFAP1L1, SMAD2, ATP6V1C1, ADCY10, SULT1A4, SULT1A3, KRTAP10-6, CST4, EHMT2, PLD3,
KLF4, NT5DC1, ZNF142, VSTM2B, IGFBP3, TICAM1, UHRF2, DHX35, ZNF667, SPIN2A, CHI3L2, TSSK3, RABGAP1, RNASE1, MTLN, EEF1A2, ALX3, HLA-DOB, DNAJC15, AHNAK2, CSP2, TBX21, EIPR1, ABCD1, RRAGC,
PTCD3, CHCHD4, RASGEF1B, SLC25A23, PRELID2, RIC1, RPL12, PLA2G4D, PRCC, LRSAM1, HYAL2, H2AB2, CHRM1, MIX23, OIP5, SLFNL1, EP300, EMILIN3, FAAP24, RIN3, NCKAP5L, PPM1J, CA5B, SRP19, DYRK1B,
SLC33A2, LDAH, HRCT1, KRTAP12-4, CACNA1E, CNTNAP1, TSGA10IP, PIDD1, UBE4A, PWWP2A, YBEY, MCM3AP, CSNK1G1, FMC1-LUC7L2, TMEM269, ATG14, PLK5, APOB, ZNF799, MUC1, FLNA, VSX1, FLVCR2, EGLN2, TRABD,
SLC7A6OS, PRMT7, UBE2B, CDKL3, RIMBP3C, RIMBP3, C1QTNF2, SLC7A14, TRABD2A, KIF26A, ATP1A2, MRPS26, GNG4, KIF26B, PRG2, ARSJ, ODAD2, SPTBN5, CYP4F2, MECR, CPNE2, SSR2, DVL1, SERF2, TVP23A,
DPM2, RPLP0, CGB7, MRPL34, ZSWIM9, FBXO15, PEX10, LTC4S, MAFA, SLC41A1, PROC, PIK3R5, PKP3, PYCR1, PCSK7, RNF32, TCAF1, PCDHB16, TMEM47, MANEAL, CCL17, ZSCAN12, POTEF, KCNT2, TANGO2,
LRRC10B, MED12L, LRRC52, CDIP1, EDN2, TRIM71, PHF19, IZUMO2, DCTD, CD44, IGFN1, SLC37A4, ZBTB44, CD300C, SYT17, ZNF792, CEP20, AREG, COMP, OTULINL, ZNF831, AKR7L, RAPGEF2, AFAP1, KIF11,
IDE, ZNF74, DGKD, LRRC59, TUSC1, NPHS2, WDR20, BRICD5, HSP90AA1, SLC46A2, TYMS, RING1, RBM47, CLPX, ZNF550, CREB3L2, CTSD, AUP1, TCAF2, ZC3H7B, ERO1B, KCNK17, OSBPL3, CIRBP, MTX3,
THBS4, ALOX12, LAMTOR4, NPTN, CYP4F11, GALNT18, RAB39A, CCDC85C, UNC13A, RPN1, CYP2J2, TUBA8, RORC, PPOX, MYLK3, FTMT, DEFA4, SURF4, DCLK2, RADIL, S100A8, MKX, SEPTIN6, SGO1, TGM4,
ANKRD36, TPM3, CACNB1, IKBKB, ABRA, MRPS33, SPC24, PKN2, KDELR2, SRSF10, PAIP2B, DEFB103A, ERLN, UBA6, TRIM3, EDNRB, RDH11, DBH, SSTR4, RASL10A, KLHL32, PIAS4, KMT5C, RAVER1, ZNF783,
XYLT2, CLDN3, GTF2IRD2B, NCAPH, TBC1D25, FADS2, ZNF785, SAA2, PRDM12, ODAD3, ZDHHC8, TEX26, LRRN2, TPGS1, C1QL4, MACO1, CTXN1, CCL16, PREX1, NAT9, NRROS, RFT1, SLC38A12, METTL2A, ARL11,
GRIK4, IP6K1, TMEM276-ZFTRAF1, SVEP1, DUSP3, CD68, TMEM9, PFKL, ENOSF1, DERL3, TREH, ECHDC1, TLE7, LRRC14B, PDE6G, ZNF429, SPATA31C2, SLC16A11, PMPCA, ENTR1, CALR3, GLI2, TTC31, GJA4, MRPL12,
SELPLG, NRN1L, ANGPTL8, MGST3, STXBP2, DEFB108B, RPL39, CHRAC1, SLC39A11, MUTYH, GUCY2F, PAFAH1B3, SPATA31A3, CSRP1, ST6GALNAC6, EZHIP, BDKRB2, SRSF1, ZNF621, PCDHA6, MATCAP1, AFF4, EDDM3A, TMEM74B, TRRAP,
FAM236C, ASGR2, BCAR3, AGAP5, SAMD8, SFRP5, CPA5, FBXO25, NFATC2, CHEK2, NUTM2F, RMC1, FBN2, AARD, MARCKSL1, CEP89, NEK5, OTOG, KIF12, TRPV2, TTC39A, KCNG3, CMTM5, SNX2, POLR2C,
PHKA1, MYOM2, KRTAP5-7, RPUSD1, GBA1, CDH22, CABLES2, FAM124A, YARS2, FSCN3, LOC100996750, OR3A2, GGA1, MTMR4, EEF1E1, RNFT1-DT, ZNF511, PFN3, RFX4, ANKRD2, NCBP2AS2, PARP1, CHRND, SUPT4H1, PRAP1,
U2AF1, NFKBID, IRF6, LHFPL3, H2AC25, H2BC26, BCL6B, SPMIP9, PTPN18, VSX2, CARNMT1, VAPA, NAT14, TMEM237, SIX4, SLC25A37, SSTR5, PRICKLE1, FTCD, TTC34, THAP8, WDR62, PLP2, SNED1, DPY30,
CTNND2, UBFD1, EARS2, RBM15, CIPC, ZMYM6, SLC25A13, LYAR, SIGLEC15, ZBTB49, TRIM25, ZFP30, AARSD1, MLKL, TRMO, PIGQ, NHLRC4, THOC5, GPATCH4, FGFR3, CARHSP1, PRND, SIX5, EMC7, PGBD4,
MYL6, TPSG1, TDRD9, ATP5MJ, TMDD1, SLK, ALPG, IL37, NDUFB7, GPX3, ACTL9, KASH5, OGFRL1, MOCS1, TEPSIN, POMGNT1, PRSS53, SYNC, UGP2, MAOB, PERM1, CMSS1, SEC22A, RAB26, TMPRSS12,
OAZ1, JSRP1, ASIC2, TEKTIP1, CYB5R1, HS3ST3A1, VMA22, CPA4, TP53I11, MT3, AMT, CLDN19, RPRD1A, ADAMTS17, SPATA31A6, DRD1, KLHL9, RWDD3, ARFGEF2, SIGMAR1, GALT, GTF3C2, PPP1R9B, FAM236A, ARHGAP12,
MLLT10, TNFAIP2, RNF148, HMGB2, SRPK3, HYOU1, TSPAN7, ILRUN, ZNF34, UTP4, TNFRSF1B, ZNF16, CERS6, PRDM1, RELN, HNRNPL, WDR11, RAB20, ZBTB47, SGPP2, PABPC1L, FXYD6-FXYD2, KRT19, RRAD, CTAG1B,
GAA, TRIP12, SPEM3, H2BK1, MRPL41, FIGLA, TSSK1B, S100P, AGA-DT, SLC35F2, FCGR3B, GPRC5A, AMZ2, H2BC6, RALGAPA2, NAMPT, PPFIA1, RBFA, KLF10, MFSD1, ZNF613, SLC8B1, RHOT1, MPZ, ZPBP2,
ERFE, MPG, BNIP5, ABCG5, GNRH2, BAD, BPIFB2, SDE2, S1PR3, PYM1, CCDC154, AMPD3, MTSS2, RPA4, NINL, SNX17, EIF2B4, PDE1B, KPTN, TENM4, EDRF1, CCDC188, DNER, TBCB, OSBPL1A

Link: https://ncbi.nlm.nih.gov/gene/4609
